# CCR4-NOT core complex

Organism: Rattus norvegicus
Source: Gene Ontology annotations
Aspect: cellular component
Evidence codes: IBA biological aspect of ancestor; IEA electronic annotation

The core of the CCR4-NOT complex. In Saccharomyces the CCR4-NOT core complex comprises Ccr4p, Caf1p, Caf40p, Caf130p, Not1p, Not2p, Not3p, Not4p, and Not5p.

Genes annotated directly (4):
- Cnot3 (CCR4-NOT transcription complex, subunit 3): part of, IEA; IBA
- Cnot9 (CCR4-NOT transcription complex subunit 9): part of, IBA
- Cnot1 (CCR4-NOT transcription complex, subunit 1): part of, IEA; IBA
- Cnot2 (CCR4-NOT transcription complex, subunit 2): part of, IEA; IBA

Identifier: GO:0030015
Parent terms: is a intracellular protein-containing complex; part of CCR4-NOT complex
